# hsa-miR-548a-5p

Organism: Homo sapiens
Source: DIANA-TarBase v9

Targets supported by Chimeric fragments (1):
EIF5B

Targets supported by PAR-CLIP (85):
- UBR5 (ubiquitin protein ligase E3 component n-recognin 5)
- FHL1 (four and a half LIM domains 1)
- NSUN2 (NOP2/Sun RNA methyltransferase 2)
- SACS (sacsin molecular chaperone)
- MAPRE3 (microtubule associated protein RP/EB family member 3)
- COQ10B (coenzyme Q10B)
- MANEA (mannosidase endo-alpha)
- CHTOP (chromatin target of PRMT1)
- UGCG (UDP-glucose ceramide glucosyltransferase)
- XIAP (X-linked inhibitor of apoptosis)
- CEBPG (CCAAT enhancer binding protein gamma)
- ERRFI1 (ERBB receptor feedback inhibitor 1)
- ITM2B (integral membrane protein 2B)
- TNKS2 (tankyrase 2)
- USB1 (U6 snRNA biogenesis phosphodiesterase 1)
- VMP1 (vacuole membrane protein 1)
- IVNS1ABP (influenza virus NS1A binding protein)
- SLC38A2 (solute carrier family 38 member 2)
- NFIX (nuclear factor I X)
- AASDHPPT (aminoadipate-semialdehyde dehydrogenase-phosphopantetheinyl transferase)
- KLHL15 (kelch like family member 15)
- TULP4 (TUB like protein 4)
- TGFBR2 (transforming growth factor beta receptor 2)
- KHSRP (KH-type splicing regulatory protein)
- TADA2B (transcriptional adaptor 2B)
- HIF1A (hypoxia inducible factor 1 subunit alpha)
- RCAN3 (regulator of calcineurin 3)
- HMGB2 (high mobility group box 2)
- TXNDC5 (thioredoxin domain containing 5)
- DNAJB4 (DnaJ heat shock protein family (Hsp40) member B4)
- RBM12 (RNA binding motif protein 12)
- ATP11A (ATPase phospholipid transporting 11A)
- ARPP19 (cAMP regulated phosphoprotein 19)
- SND1 (staphylococcal nuclease and tudor domain containing 1)
- HAS2 (hyaluronan synthase 2)
- USP9X (ubiquitin specific peptidase 9 X-linked)
- HSPA5 (heat shock protein family A (Hsp70) member 5)
- INO80D (INO80 complex subunit D)
- GFM2 (GTP dependent ribosome recycling factor mitochondrial GFM2)
- YME1L1 (YME1 like 1 ATPase)
- TM9SF3 (transmembrane 9 superfamily member 3)
- GOLPH3 (golgi phosphoprotein 3)
- EMP1 (epithelial membrane protein 1)
- RBBP6 (RB binding protein 6, ubiquitin ligase)
- PSMD11 (proteasome 26S subunit, non-ATPase 11)
- KLF5 (KLF transcription factor 5)
- CCNB1 (cyclin B1)
- ACVR2B (activin A receptor type 2B)
- DCP1A (decapping mRNA 1A)
- POLG (DNA polymerase gamma, catalytic subunit)
- ADM (adrenomedullin)
- YWHAB (tyrosine 3-monooxygenase/tryptophan 5-monooxygenase activation protein beta)
- PLEKHA1 (pleckstrin homology domain containing A1)
- ZWINT (ZW10 interacting kinetochore protein)
- SLC30A7 (solute carrier family 30 member 7)
- KIF5B (kinesin family member 5B)
- CD2AP (CD2 associated protein)
- TRA2B (transformer 2 beta homolog)
- ARL6IP1 (ARL6 interacting reticulophagy regulator 1)
- TFPI2 (tissue factor pathway inhibitor 2)
- FSCN1 (fascin actin-bundling protein 1)
- BAX (BCL2 associated X, apoptosis regulator)
- RGP1 (RGP1 partner of RAB6A GEF complex)
- GSTM3 (glutathione S-transferase mu 3)
- CLDN4 (claudin 4)
- SEC23IP (SEC23 interacting protein)
- PHF19 (PHD finger protein 19)
- TXNL1 (thioredoxin like 1)
- RIC1 (RIC1 partner of RAB6A GEF complex)
- GABPB1 (GA binding protein transcription factor subunit beta 1)
- CTDSPL2 (CTD small phosphatase like 2)
- CXCL5 (C-X-C motif chemokine ligand 5)
- SMG1 (SMG1 nonsense mediated mRNA decay associated PI3K related kinase)
- ZBTB4 (zinc finger and BTB domain containing 4)
- AR (androgen receptor)
- SDC1 (syndecan 1)
- SIMC1 (SUMO interacting motifs containing 1)
- CMPK1 (cytidine/uridine monophosphate kinase 1)
- PSMB6 (proteasome 20S subunit beta 6)
- FBXL5 (F-box and leucine rich repeat protein 5)
- TAOK1 (TAO kinase 1)
- SRRM2 (serine/arginine repetitive matrix 2)
- NOLC1 (nucleolar and coiled-body phosphoprotein 1)
- ZNF644 (zinc finger protein 644)
- CCSER2 (coiled-coil serine rich protein 2)

Targets supported by qCLASH (1):
SLC35F5
